Organism: Homo sapiens
Source: Harmonizome dataset GO Biological Process Annotations 2025
Set type: biological process
Association: gene-biological process associations from curated gene annotations
Measurement: association by literature curation

Genes (9):
- PRKCA (protein kinase C alpha)
- PDE4D (phosphodiesterase 4D)
- PDE4B (phosphodiesterase 4B)
- KCNQ1 (potassium voltage-gated channel subfamily Q member 1)
- SNCA (synuclein alpha)
- SIRT2 (sirtuin 2)
- ATP2B4 (ATPase plasma membrane Ca2+ transporting 4)
- RYR2 (ryanodine receptor 2)
- SLC9A1 (solute carrier family 9 member A1)

Gene list: cellular response to epinephrine stimulus
Any process that results in a change in state or activity of a cell (in terms of movement, secretion, enzyme production, gene expression, etc.) as a result of an epinephrine stimulus. Epinephrine is a catecholamine that has the formula C9H13NO3; it is secreted by the adrenal medulla to act as a hormone, and released by certain neurons to act as a neurotransmitter active in the central nervous system. (Gene Ontology, GO_0071872)
Link: http://amigo.geneontology.org/amigo/term/GO:0071872
